# endocytic vesicle membrane (GO:0030666)

Organism: Homo sapiens
Source: miEAA, GO Annotations indirect mature

microRNAs (899):
hsa-miR-6747-3p, hsa-miR-21-5p, hsa-miR-3658, hsa-miR-4789-3p, hsa-miR-4796-3p, hsa-miR-1226-3p, hsa-miR-574-5p, hsa-miR-4458, hsa-miR-5682, hsa-miR-224-3p, hsa-miR-1275, hsa-miR-429, hsa-miR-4270, hsa-miR-1304-5p, hsa-miR-6769b-5p, hsa-miR-26b-5p, hsa-miR-5681a, hsa-miR-6131, hsa-miR-3691-5p, hsa-miR-6866-3p, hsa-miR-32-5p, hsa-miR-524-5p, hsa-miR-4533, hsa-miR-622, hsa-miR-944,
hsa-miR-208b-5p, hsa-miR-3145-5p, hsa-miR-3617-3p, hsa-miR-6837-5p, hsa-miR-187-5p, hsa-miR-4441, hsa-miR-323b-5p, hsa-miR-181b-5p, hsa-miR-1-3p, hsa-miR-30c-1-3p, hsa-miR-1910-3p, hsa-miR-33a-3p, hsa-miR-4756-5p, hsa-miR-510-3p, hsa-miR-362-3p, hsa-miR-877-5p, hsa-miR-2054, hsa-miR-202-3p, hsa-miR-571, hsa-miR-664a-3p, hsa-miR-4537, hsa-miR-508-5p, hsa-miR-222-3p, hsa-miR-6871-3p, hsa-miR-300,
hsa-miR-5590-3p, hsa-miR-3973, hsa-miR-3163, hsa-miR-323a-3p, hsa-miR-1468-3p, hsa-miR-365a-3p, hsa-miR-6074, hsa-miR-3201, hsa-miR-873-5p, hsa-miR-624-3p, hsa-miR-1324, hsa-miR-4704-5p, hsa-miR-30d-3p, hsa-miR-584-3p, hsa-miR-4263, hsa-miR-765, hsa-miR-3169, hsa-miR-659-5p, hsa-miR-6754-5p, hsa-miR-4530, hsa-miR-143-3p, hsa-miR-1237-3p, hsa-miR-154-3p, hsa-miR-3689c, hsa-miR-4266,
hsa-miR-3190-5p, hsa-miR-641, hsa-miR-7843-3p, hsa-miR-27b-3p, hsa-miR-548aw, hsa-miR-744-5p, hsa-miR-935, hsa-miR-6781-5p, hsa-miR-4634, hsa-miR-556-5p, hsa-miR-30e-3p, hsa-miR-7158-3p, hsa-miR-550a-3p, hsa-miR-664b-3p, hsa-miR-6814-3p, hsa-miR-6879-3p, hsa-miR-153-5p, hsa-miR-7106-5p, hsa-miR-4786-5p, hsa-miR-6784-5p, hsa-miR-4689, hsa-miR-6796-3p, hsa-miR-149-3p, hsa-miR-128-3p, hsa-miR-4500,
hsa-miR-6851-5p, hsa-miR-6077, hsa-miR-486-3p, hsa-miR-4524b-5p, hsa-miR-423-5p, hsa-miR-5680, hsa-miR-887-5p, hsa-miR-545-3p, hsa-miR-589-5p, hsa-miR-6735-5p, hsa-miR-6812-3p, hsa-miR-34c-5p, hsa-miR-548q, hsa-miR-7109-3p, hsa-miR-1251-3p, hsa-miR-4650-3p, hsa-miR-6501-5p, hsa-miR-5187-3p, hsa-miR-6715b-5p, hsa-miR-4295, hsa-miR-1207-5p, hsa-miR-7113-5p, hsa-miR-3124-3p, hsa-miR-1255b-5p, hsa-miR-7850-5p,
hsa-miR-449b-3p, hsa-miR-127-5p, hsa-miR-6729-3p, hsa-miR-6849-5p, hsa-miR-6822-5p, hsa-miR-512-5p, hsa-miR-659-3p, hsa-miR-3116, hsa-miR-4307, hsa-miR-1253, hsa-miR-548p, hsa-miR-877-3p, hsa-miR-5688, hsa-miR-3646, hsa-miR-378i, hsa-miR-3125, hsa-miR-3916, hsa-miR-129-1-3p, hsa-miR-124-5p, hsa-miR-208a-5p, hsa-miR-4510, hsa-miR-4258, hsa-miR-651-3p, hsa-miR-4731-5p, hsa-miR-98-5p,
hsa-miR-200c-3p, hsa-miR-30a-5p, hsa-miR-6872-3p, hsa-miR-3148, hsa-miR-410-3p, hsa-miR-5585-3p, hsa-miR-145-5p, hsa-miR-6849-3p, hsa-miR-4651, hsa-miR-6871-5p, hsa-miR-6794-3p, hsa-miR-4531, hsa-miR-6867-5p, hsa-miR-4755-3p, hsa-miR-4756-3p, hsa-miR-6845-3p, hsa-miR-5739, hsa-let-7f-5p, hsa-miR-329-5p, hsa-miR-6860, hsa-miR-15b-5p, hsa-miR-424-5p, hsa-miR-5691, hsa-miR-2116-3p, hsa-miR-324-5p,
hsa-miR-7-1-3p, hsa-miR-2117, hsa-miR-432-5p, hsa-miR-6894-3p, hsa-miR-4260, hsa-miR-4469, hsa-miR-2113, hsa-miR-4436b-3p, hsa-miR-4529-5p, hsa-miR-6511a-5p, hsa-miR-4720-5p, hsa-miR-6127, hsa-miR-4278, hsa-miR-155-3p, hsa-miR-378e, hsa-miR-6809-3p, hsa-miR-4435, hsa-miR-6843-3p, hsa-miR-371b-5p, hsa-miR-4632-5p, hsa-miR-3924, hsa-miR-378b, hsa-miR-192-5p, hsa-miR-4797-5p, hsa-miR-8064,
hsa-miR-5698, hsa-miR-542-3p, hsa-miR-642a-5p, hsa-miR-6770-5p, hsa-miR-3667-3p, hsa-miR-526b-5p, hsa-miR-3183, hsa-miR-4697-3p, hsa-miR-4999-3p, hsa-miR-6133, hsa-miR-215-5p, hsa-miR-378a-3p, hsa-miR-148a-3p, hsa-miR-522-3p, hsa-miR-208a-3p, hsa-miR-4690-5p, hsa-miR-6513-5p, hsa-miR-26a-5p, hsa-miR-7151-3p, hsa-miR-4330, hsa-miR-4272, hsa-miR-200c-5p, hsa-miR-620, hsa-miR-505-5p, hsa-miR-4736,
hsa-miR-5093, hsa-miR-1228-5p, hsa-miR-5193, hsa-miR-330-3p, hsa-miR-6815-5p, hsa-miR-6890-3p, hsa-miR-3978, hsa-miR-92a-3p, hsa-miR-5703, hsa-miR-1277-5p, hsa-miR-3187-3p, hsa-miR-4478, hsa-miR-3126-5p, hsa-miR-142-3p, hsa-miR-670-5p, hsa-miR-4779, hsa-miR-7-5p, hsa-miR-216b-3p, hsa-miR-6865-3p, hsa-miR-1270, hsa-miR-1178-3p, hsa-miR-8485, hsa-miR-1287-5p, hsa-miR-1249-3p, hsa-miR-6870-5p,
hsa-miR-6793-3p, hsa-miR-3681-5p, hsa-miR-4279, hsa-miR-188-5p, hsa-miR-4753-3p, hsa-miR-6749-3p, hsa-miR-1252-3p, hsa-miR-485-5p, hsa-miR-373-5p, hsa-miR-4524a-5p, hsa-miR-30a-3p, hsa-miR-410-5p, hsa-miR-101-3p, hsa-miR-5010-3p, hsa-miR-455-5p, hsa-miR-4722-5p, hsa-miR-652-3p, hsa-miR-107, hsa-miR-1249-5p, hsa-miR-552-5p, hsa-miR-6873-3p, hsa-miR-6782-5p, hsa-miR-491-5p, hsa-miR-4740-5p, hsa-miR-34a-5p,
hsa-miR-378h, hsa-miR-499a-5p, hsa-miR-369-5p, hsa-miR-548e-5p, hsa-miR-4672, hsa-miR-8082, hsa-miR-186-5p, hsa-miR-128-1-5p, hsa-miR-6884-3p, hsa-miR-96-5p, hsa-miR-4673, hsa-miR-6834-5p, hsa-miR-374a-3p, hsa-miR-1304-3p, hsa-miR-6797-5p, hsa-miR-6794-5p, hsa-miR-744-3p, hsa-miR-3929, hsa-miR-6730-5p, hsa-miR-4678, hsa-miR-190a-3p, hsa-miR-487b-3p, hsa-miR-6731-5p, hsa-miR-29b-3p, hsa-miR-4668-5p,
hsa-miR-148b-3p, hsa-miR-1321, hsa-miR-1303, hsa-miR-548c-3p, hsa-miR-4723-3p, hsa-miR-1233-3p, hsa-miR-450b-5p, hsa-miR-371a-5p, hsa-miR-3714, hsa-miR-548an, hsa-miR-500a-3p, hsa-miR-9500, hsa-miR-6885-3p, hsa-miR-644a, hsa-miR-4525, hsa-miR-6766-3p, hsa-miR-497-5p, hsa-miR-98-3p, hsa-miR-5683, hsa-miR-6126, hsa-miR-4685-5p, hsa-miR-204-5p, hsa-miR-30c-2-3p, hsa-miR-495-3p, hsa-miR-5684,
hsa-miR-504-5p, hsa-miR-586, hsa-miR-5584-3p, hsa-miR-7156-5p, hsa-miR-4791, hsa-miR-4732-3p, hsa-miR-6879-5p, hsa-miR-4652-3p, hsa-miR-548g-5p, hsa-miR-195-5p, hsa-miR-5571-5p, hsa-miR-532-3p, hsa-miR-6771-5p, hsa-miR-3150b-3p, hsa-miR-6750-5p, hsa-miR-4273, hsa-miR-5004-3p, hsa-miR-625-5p, hsa-miR-363-3p, hsa-miR-4324, hsa-miR-4704-3p, hsa-miR-1193, hsa-miR-2278, hsa-miR-6500-3p, hsa-miR-6499-3p,
hsa-miR-3677-5p, hsa-miR-298, hsa-miR-6758-3p, hsa-miR-3665, hsa-miR-4277, hsa-miR-939-3p, hsa-miR-3612, hsa-miR-100-3p, hsa-miR-527, hsa-miR-148a-5p, hsa-miR-185-5p, hsa-miR-4424, hsa-miR-6516-3p, hsa-miR-4649-3p, hsa-let-7a-5p, hsa-miR-767-5p, hsa-miR-1278, hsa-let-7g-5p, hsa-miR-143-5p, hsa-miR-3679-3p, hsa-miR-4638-5p, hsa-miR-6081, hsa-miR-4465, hsa-miR-3616-3p, hsa-miR-3140-3p,
hsa-miR-6766-5p, hsa-miR-6788-5p, hsa-miR-338-5p, hsa-miR-320b, hsa-miR-615-3p, hsa-miR-3666, hsa-miR-1273h-5p, hsa-miR-3156-3p, hsa-miR-760, hsa-miR-548ah-5p, hsa-miR-454-3p, hsa-miR-4694-3p, hsa-miR-6865-5p, hsa-miR-92a-1-5p, hsa-miR-4793-3p, hsa-miR-7703, hsa-miR-378f, hsa-miR-4301, hsa-miR-5192, hsa-miR-129-2-3p, hsa-miR-1185-2-3p, hsa-let-7c-5p, hsa-miR-22-3p, hsa-miR-6748-5p, hsa-miR-4472,
hsa-miR-223-3p, hsa-miR-142-5p, hsa-let-7b-3p, hsa-miR-1252-5p, hsa-miR-5693, hsa-miR-6805-3p, hsa-miR-423-3p, hsa-miR-5588-5p, hsa-miR-4468, hsa-miR-3938, hsa-miR-216a-3p, hsa-miR-548s, hsa-miR-4496, hsa-miR-8085, hsa-miR-4639-3p, hsa-miR-340-5p, hsa-miR-92b-3p, hsa-miR-5091, hsa-let-7f-2-3p, hsa-miR-5195-3p, hsa-miR-4778-3p, hsa-miR-758-3p, hsa-miR-199a-5p, hsa-miR-10b-3p, hsa-miR-4747-5p,
hsa-miR-3941, hsa-miR-203a-3p, hsa-let-7d-5p, hsa-miR-502-5p, hsa-miR-495-5p, hsa-miR-711, hsa-miR-6821-3p, hsa-miR-34b-5p, hsa-miR-3688-5p, hsa-miR-769-3p, hsa-miR-20a-5p, hsa-miR-4729, hsa-miR-5690, hsa-miR-203b-3p, hsa-miR-4776-3p, hsa-miR-3944-5p, hsa-miR-4427, hsa-miR-4708-3p, hsa-miR-155-5p, hsa-miR-4683, hsa-miR-4727-3p, hsa-miR-6868-3p, hsa-let-7i-5p, hsa-let-7c-3p, hsa-miR-15a-5p,
hsa-miR-588, hsa-miR-670-3p, hsa-miR-29a-3p, hsa-miR-3140-5p, hsa-miR-3606-5p, hsa-miR-627-3p, hsa-miR-197-3p, hsa-miR-124-3p, hsa-miR-6866-5p, hsa-miR-125a-3p, hsa-miR-125a-5p, hsa-miR-378d, hsa-miR-6832-5p, hsa-miR-92a-2-5p, hsa-miR-6089, hsa-miR-20b-5p, hsa-miR-6746-5p, hsa-miR-9-5p, hsa-miR-6883-5p, hsa-miR-6780b-3p, hsa-miR-129-5p, hsa-miR-4723-5p, hsa-miR-181a-5p, hsa-miR-302c-3p, hsa-miR-484,
hsa-miR-654-5p, hsa-miR-4671-3p, hsa-miR-22-5p, hsa-miR-16-5p, hsa-miR-519c-3p, hsa-miR-1250-3p, hsa-miR-17-5p, hsa-miR-6756-5p, hsa-miR-548aj-5p, hsa-let-7b-5p, hsa-miR-6514-3p, hsa-miR-548x-5p, hsa-miR-3690, hsa-let-7e-5p, hsa-miR-6740-3p, hsa-miR-103a-3p, hsa-miR-4325, hsa-miR-7108-3p, hsa-miR-6760-5p, hsa-miR-501-5p, hsa-miR-6729-5p, hsa-miR-6501-3p, hsa-miR-8067, hsa-miR-3942-3p, hsa-miR-3682-3p,
hsa-miR-6888-5p, hsa-miR-6740-5p, hsa-miR-141-5p, hsa-miR-520h, hsa-miR-1297, hsa-miR-331-5p, hsa-miR-6516-5p, hsa-miR-338-3p, hsa-miR-132-3p, hsa-miR-4269, hsa-miR-6758-5p, hsa-miR-125b-5p, hsa-miR-1247-3p, hsa-miR-4692, hsa-miR-4423-5p, hsa-miR-4319, hsa-miR-4259, hsa-miR-4684-5p, hsa-miR-940, hsa-miR-29c-3p, hsa-miR-1322, hsa-miR-519a-3p, hsa-miR-92b-5p, hsa-miR-6831-5p, hsa-miR-520f-3p,
hsa-miR-543, hsa-miR-4784, hsa-miR-455-3p, hsa-miR-25-3p, hsa-miR-4763-3p, hsa-miR-6875-5p, hsa-miR-4502, hsa-miR-3664-3p, hsa-miR-4691-5p, hsa-miR-605-5p, hsa-miR-4695-5p, hsa-miR-4451, hsa-miR-4799-3p, hsa-miR-6785-5p, hsa-miR-4680-3p, hsa-miR-6743-5p, hsa-miR-148b-5p, hsa-miR-335-5p, hsa-miR-3187-5p, hsa-miR-510-5p, hsa-miR-208b-3p, hsa-miR-6130, hsa-miR-29b-2-5p, hsa-miR-503-5p, hsa-miR-130a-3p,
hsa-miR-4452, hsa-miR-653-3p, hsa-miR-942-5p, hsa-miR-183-3p, hsa-miR-4738-3p, hsa-miR-326, hsa-miR-99a-5p, hsa-miR-3182, hsa-miR-5189-5p, hsa-miR-4789-5p, hsa-miR-7-2-3p, hsa-miR-4762-3p, hsa-miR-520g-3p, hsa-miR-221-3p, hsa-miR-34b-3p, hsa-miR-378a-5p, hsa-miR-4659a-3p, hsa-miR-6872-5p, hsa-miR-27a-3p, hsa-miR-1245a, hsa-miR-661, hsa-miR-1225-3p, hsa-miR-1301-3p, hsa-miR-6848-3p, hsa-miR-5681b,
hsa-miR-6798-3p, hsa-miR-3928-3p, hsa-miR-4691-3p, hsa-miR-6868-5p, hsa-miR-766-3p, hsa-miR-7843-5p, hsa-miR-4528, hsa-miR-483-3p, hsa-miR-3681-3p, hsa-miR-4649-5p, hsa-miR-6716-5p, hsa-miR-4659b-3p, hsa-miR-106a-3p, hsa-miR-579-3p, hsa-miR-6825-5p, hsa-miR-365b-3p, hsa-miR-656-5p, hsa-miR-6761-5p, hsa-miR-6895-3p, hsa-miR-6512-3p, hsa-miR-4328, hsa-miR-7111-5p, hsa-miR-3120-5p, hsa-miR-219a-5p, hsa-miR-6732-5p,
hsa-miR-483-5p, hsa-miR-382-5p, hsa-miR-150-5p, hsa-miR-3934-5p, hsa-miR-603, hsa-miR-3154, hsa-miR-5010-5p, hsa-miR-3663-5p, hsa-miR-7150, hsa-miR-2467-3p, hsa-miR-623, hsa-miR-3619-5p, hsa-miR-147a, hsa-miR-548v, hsa-miR-329-3p, hsa-miR-610, hsa-miR-3689a-3p, hsa-miR-640, hsa-miR-18a-3p, hsa-miR-590-3p, hsa-miR-5006-3p, hsa-miR-6510-5p, hsa-miR-519b-3p, hsa-miR-4768-3p, hsa-miR-488-3p,
hsa-miR-4470, hsa-miR-211-5p, hsa-miR-448, hsa-miR-2276-5p, hsa-miR-4252, hsa-miR-214-3p, hsa-miR-4666a-3p, hsa-miR-3620-3p, hsa-miR-3678-3p, hsa-miR-95-5p, hsa-miR-10a-5p, hsa-miR-3689b-3p, hsa-miR-4728-5p, hsa-miR-140-3p, hsa-miR-6807-5p, hsa-miR-4724-5p, hsa-miR-136-5p, hsa-miR-30b-5p, hsa-miR-3652, hsa-miR-212-3p, hsa-miR-1227-5p, hsa-miR-6858-5p, hsa-miR-3184-5p, hsa-miR-6817-3p, hsa-miR-4761-3p,
hsa-let-7f-1-3p, hsa-miR-6808-5p, hsa-miR-6893-5p, hsa-miR-3121-5p, hsa-miR-6859-5p, hsa-miR-3529-5p, hsa-miR-5088-3p, hsa-miR-646, hsa-miR-20a-3p, hsa-miR-4632-3p, hsa-miR-6779-5p, hsa-miR-193b-5p, hsa-miR-3662, hsa-miR-3692-3p, hsa-miR-6809-5p, hsa-miR-205-3p, hsa-miR-656-3p, hsa-miR-6769b-3p, hsa-miR-4742-5p, hsa-miR-1911-3p, hsa-miR-4438, hsa-miR-224-5p, hsa-miR-4719, hsa-miR-1224-5p, hsa-miR-24-3p,
hsa-miR-4713-5p, hsa-miR-564, hsa-miR-5696, hsa-miR-1185-1-3p, hsa-miR-1268a, hsa-miR-1228-3p, hsa-miR-335-3p, hsa-miR-657, hsa-miR-1234-3p, hsa-miR-4635, hsa-miR-6720-5p, hsa-miR-518a-5p, hsa-miR-7107-5p, hsa-miR-30c-5p, hsa-miR-296-3p, hsa-miR-3609, hsa-miR-450a-1-3p, hsa-miR-192-3p, hsa-miR-3685, hsa-miR-29c-5p, hsa-miR-4735-5p, hsa-miR-494-5p, hsa-let-7a-3p, hsa-miR-324-3p, hsa-miR-4732-5p,
hsa-miR-578, hsa-miR-1279, hsa-miR-7854-3p, hsa-miR-1268b, hsa-miR-6832-3p, hsa-miR-4645-5p, hsa-miR-23b-3p, hsa-miR-1256, hsa-miR-572, hsa-miR-1307-3p, hsa-miR-23a-5p, hsa-miR-3926, hsa-miR-3613-3p, hsa-miR-6129, hsa-miR-616-5p, hsa-miR-6165, hsa-miR-4731-3p, hsa-miR-3927-3p, hsa-miR-643, hsa-miR-6134, hsa-miR-513b-5p, hsa-miR-218-5p, hsa-miR-7160-5p, hsa-miR-374a-5p, hsa-miR-4430,
hsa-miR-320a-3p, hsa-miR-4434, hsa-miR-301b-3p, hsa-miR-99a-3p, hsa-miR-8080, hsa-miR-576-5p, hsa-miR-1261, hsa-miR-660-3p, hsa-miR-4644, hsa-miR-4447, hsa-miR-302c-5p, hsa-miR-4327, hsa-miR-4433b-3p, hsa-miR-4688, hsa-miR-6505-5p, hsa-miR-6886-5p, hsa-miR-6864-5p, hsa-miR-425-5p, hsa-miR-4455, hsa-miR-32-3p, hsa-miR-3928-5p, hsa-miR-1285-3p, hsa-miR-6508-5p, hsa-miR-6721-5p, hsa-miR-6792-3p,
hsa-miR-18a-5p, hsa-miR-200b-3p, hsa-miR-628-5p, hsa-miR-6799-5p, hsa-miR-375-3p, hsa-miR-139-5p, hsa-miR-4514, hsa-miR-5692a, hsa-miR-3911, hsa-miR-1255a, hsa-miR-608, hsa-miR-378c, hsa-miR-4768-5p, hsa-miR-4460, hsa-miR-6805-5p, hsa-miR-6875-3p, hsa-miR-6808-3p, hsa-miR-205-5p, hsa-miR-6502-3p, hsa-miR-665, hsa-miR-650, hsa-miR-6888-3p, hsa-miR-8079, hsa-miR-4801, hsa-miR-19b-3p,
hsa-miR-4716-3p, hsa-miR-345-3p, hsa-miR-4755-5p, hsa-miR-526b-3p, hsa-miR-372-5p, hsa-miR-128-2-5p, hsa-miR-4534, hsa-miR-4711-3p, hsa-miR-1305, hsa-miR-6884-5p, hsa-miR-99b-3p, hsa-miR-4775, hsa-miR-154-5p, hsa-miR-6856-5p, hsa-miR-23b-5p, hsa-miR-541-3p, hsa-miR-106b-5p, hsa-miR-4780, hsa-miR-2392, hsa-miR-301a-3p, hsa-miR-6124, hsa-miR-496, hsa-miR-4643, hsa-miR-339-5p, hsa-miR-6083,
hsa-miR-367-3p, hsa-miR-4504, hsa-miR-3614-5p, hsa-miR-3117-5p, hsa-miR-381-3p, hsa-miR-1255b-2-3p, hsa-miR-19a-3p, hsa-miR-3174, hsa-miR-4495, hsa-miR-612, hsa-miR-152-3p, hsa-miR-93-5p, hsa-miR-2114-3p, hsa-miR-4662a-5p, hsa-miR-2681-5p, hsa-miR-6780a-5p, hsa-miR-5586-3p, hsa-miR-122-5p, hsa-miR-1238-3p, hsa-miR-376c-3p, hsa-miR-4698, hsa-miR-466, hsa-miR-4433a-3p, hsa-miR-1248, hsa-miR-653-5p,
hsa-miR-519d-3p, hsa-miR-422a, hsa-miR-6753-5p, hsa-miR-26b-3p, hsa-miR-1286, hsa-miR-4254, hsa-miR-4665-5p, hsa-miR-31-5p, hsa-miR-3122, hsa-miR-3135b, hsa-miR-7110-3p, hsa-miR-6504-3p, hsa-miR-144-3p, hsa-miR-3610, hsa-miR-4306, hsa-miR-331-3p, hsa-miR-379-5p, hsa-miR-130b-3p, hsa-miR-3689d, hsa-miR-4743-3p, hsa-miR-561-3p, hsa-miR-761, hsa-miR-6892-3p, hsa-miR-6806-3p, hsa-miR-361-5p,
hsa-miR-4665-3p, hsa-miR-4486, hsa-miR-3915, hsa-miR-4517, hsa-miR-18b-5p, hsa-miR-6513-3p, hsa-miR-8055, hsa-miR-4463, hsa-miR-520d-5p, hsa-miR-3615, hsa-miR-891a-3p, hsa-miR-6790-3p, hsa-miR-516a-3p, hsa-miR-4710, hsa-miR-3617-5p, hsa-miR-6838-5p, hsa-miR-3913-5p, hsa-miR-4446-5p, hsa-miR-5011-5p, hsa-miR-6090, hsa-miR-3650, hsa-miR-8084, hsa-miR-3128, hsa-miR-4739, hsa-miR-4276,
hsa-miR-4764-5p, hsa-miR-766-5p, hsa-miR-1229-3p, hsa-miR-504-3p, hsa-miR-6769a-5p, hsa-miR-6840-3p, hsa-miR-4516, hsa-miR-106a-5p, hsa-miR-1827, hsa-miR-4799-5p, hsa-miR-6833-3p, hsa-miR-2052, hsa-miR-548f-5p, hsa-miR-194-5p, hsa-miR-30b-3p, hsa-miR-5580-3p, hsa-miR-4487, hsa-miR-764, hsa-miR-4282, hsa-miR-548at-5p, hsa-miR-100-5p, hsa-miR-4701-5p, hsa-miR-500b-3p, hsa-miR-5196-5p
